congenital hypothyroidism
Rattus norvegicus, Rat Genome Database disease ontology annotations

A hypothyroidism that is present at birth.

Identifier: DOID:0050328
Synonyms: congenital myxedema; Cretinism; Endemic Cretinism; Fetal Iodine Deficiency Disorder
Parent terms: is a physical disorder; is a hypothyroidism; is a Dwarfism; is a Endocrine Bone Diseases
Child terms with annotated genes: Ohdo syndrome, SBBYS variant (3); neonatal diabetes mellitus with congenital hypothyroidism (1); familial thyroid dyshormonogenesis (12); Weaver syndrome (2); Congenital Nongoitrous Hypothyroidism (11); Brain-Lung-Thyroid Syndrome (1)
Evidence codes: IDA direct assay; IEP expression pattern; IMP mutant phenotype; ISO sequence orthology; ISS sequence or structural similarity

Genes annotated directly (42):
- Arid1b (AT-rich interaction domain 1B): ISO from ClinVar PMID:25741868
- Arpc5 (actin related protein 2/3 complex, subunit 5): IEP PMID:23459330
- Atp5pd (ATP synthase peripheral stalk subunit d): IEP PMID:21575372
- Bglap (bone gamma-carboxyglutamate protein): IDA PMID:7920889
- Ddx11 (DEAD/H-box helicase 11): ISO from ClinVar PMID:25741868
- Duox2 (dual oxidase 2): ISO from ClinVar PMID:12110737; ISO PMID:12110737; ISO from CTD PMID:16134168; 1 more
- Duoxa2 (dual oxidase maturation factor 2): ISO from ClinVar PMID:28492532
- Dync1h1 (dynein cytoplasmic 1 heavy chain 1): ISO from ClinVar PMID:25741868
- Egr1 (early growth response 1): IEP PMID:23079472
- Fos (Fos proto-oncogene, AP-1 transcription factor subunit): IEP PMID:29330744
- Foxe1 (forkhead box E1): ISO from ClinVar; ISS from MouseDO
- G6pd (glucose-6-phosphate dehydrogenase): IEP PMID:23693027
- Gh1 (growth hormone 1): treatment, IEP PMID:21162131
- Ghr (growth hormone receptor): treatment, IEP PMID:21162131
- Gnas (GNAS complex locus): ISO from ClinVar PMID:10980525
- Hbb-b1 (hemoglobin, beta adult major chain): ISO from ClinVar PMID:11830454
- Igf1 (insulin-like growth factor 1): IEP PMID:1718729
- Igsf1 (immunoglobulin superfamily, member 1): ISO from CTD PMID:23143598
- Inhbb (inhibin subunit beta B): IEP PMID:7819453
- Nefh (neurofilament heavy chain): IDA PMID:18845185
- Nefl (neurofilament light chain): IDA PMID:18845185
- Nefm (neurofilament medium chain): IDA PMID:18845185
- Ngfr (nerve growth factor receptor): treatment, IEP PMID:23312094
- Nsd1 (nuclear receptor binding SET domain protein 1): ISO from ClinVar PMID:25741868
- Pax8 (paired box 8): ISO PMID:9590296; ISS from MouseDO
- Ppargc1a (PPARG coactivator 1 alpha): IEP PMID:20515651
- Prkar1a (protein kinase cAMP-dependent type I regulatory subunit alpha): ISO from ClinVar PMID:21651393
- Prps1 (phosphoribosyl pyrophosphate synthetase 1): ISO from ClinVar PMID:25741868
- Runx2 (RUNX family transcription factor 2): ISS from MouseDO
- Sall1 (spalt-like transcription factor 1): ISO from ClinVar PMID:28492532
- Sbds (Sbds, ribosome maturation factor): ISO from ClinVar PMID:12496757
- Slc26a4 (solute carrier family 26 member 4): ISO from ClinVar PMID:25741868
- Slc26a7 (solute carrier family 26 member 7): ISO from ClinVar PMID:25741868; ISS from MouseDO
- Slc5a5 (solute carrier family 5 member 5): ISO from ClinVar PMID:10487695; ISO PMID:9171822
- Tg (thyroglobulin): ISO from ClinVar PMID:10404833; ISS from MouseDO
- Tpo (thyroid peroxidase): ISO from ClinVar PMID:11061528; ISO from CTD PMID:12564727; ISO PMID:7550241; 1 more
- Trhr (thyrotropin releasing hormone receptor): ISO from ClinVar; ISS from MouseDO
- Tshr (thyroid stimulating hormone receptor): IMP PMID:29507327; ISO from CTD PMID:12629076; ISS from MouseDO
- Tshr<em1Mlit>: IMP PMID:29507327
- Tubb1 (tubulin, beta 1 class VI): ISO from ClinVar PMID:25741868
- Wdr36 (WD repeat domain 36): ISO from ClinVar PMID:25741868
- Wdr44 (WD repeat domain 44): ISO from ClinVar PMID:25741868

Genes annotated directly: ISO from ClinVar (7):
Adnp, Lhx3, Tbl1x, Syn1, Otx2, Samd9, Glis3

Further genes annotated to more specific terms (16):
- Ube3b (ubiquitin protein ligase E3B)
- Tshb (thyroid stimulating hormone subunit beta)
- Ezh2 (enhancer of zeste 2 polycomb repressive complex 2 subunit)
- Foxi1 (forkhead box I1)
- Ttf1 (transcription termination factor 1)
- Smarca2 (SWI/SNF related BAF chromatin remodeling complex subunit ATPase 2)
- Cldn9 (claudin 9)
- Iyd (iodotyrosine deiodinase)
- Otof (otoferlin)
- Kat6b (lysine acetyltransferase 6B)
- Irs4 (insulin receptor substrate 4)
- Kcnj10 (potassium inwardly-rectifying channel, subfamily J, member 10)
- Diaph1 (diaphanous-related formin 1)
- Nkx2-1 (NK2 homeobox 1)
- Nkx2-5 (NK2 homeobox 5)
- Thra (thyroid hormone receptor alpha)
